regulation of protein metabolic process
Homo sapiens, Gene Ontology annotations

Any process that modulates the frequency, rate or extent of the chemical reactions and pathways involving a protein.

Identifier: GO:0051246
Synonyms: regulation of protein metabolism
Parent terms: is a regulation of macromolecule metabolic process; is a regulation of primary metabolic process
Regulates: regulates protein metabolic process
Child terms with annotated genes: regulation of translation (414); regulation of proteolysis (145); regulation of protein modification process (599); regulation of granulocyte macrophage colony-stimulating factor production (16); regulation of hepatocyte growth factor production (2); regulation of lymphotoxin A production (3); regulation of protein catabolic process (405); regulation of hemoglobin biosynthetic process (7); regulation of lipoprotein metabolic process (16); positive regulation of protein metabolic process (763); negative regulation of protein metabolic process (612); regulation of angiotensin metabolic process (1); regulation of amyloid precursor protein catabolic process (62); regulation of glycoprotein metabolic process (56); regulation of protein maturation (55); regulation of amyloid fibril formation (19)
Aspect: biological process
Further genes annotated only to more specific terms: 1494
Evidence codes: IDA direct assay; IEA electronic annotation; IGI genetic interaction

Genes annotated directly (6):
- APOE (apolipoprotein E): involved in, IGI with LDLR, UniProtKB:P35951 (has input APOE; occurs in blood plasma; has input APOE; occurs in cerebral cortex; has input APOE) PMID:24412220
- SSH1 (slingshot protein phosphatase 1): acts upstream of or within, IDA PMID:19000834
- LDLR (low density lipoprotein receptor): involved in, IGI with APOE (has input APOE; occurs in blood plasma; has input APOE; occurs in cerebral cortex; has input APOE) PMID:24412220; IEA
- PM20D2 (peptidase M20 domain containing 2): acts upstream of or within, IDA PMID:24891507 | involved in, IEA
- VPS35 (VPS35 retromer complex component): involved in, IGI with UniProtKB:P39935 PMID:25533483; IDA (has input DNM1L) PMID:26618722
- CNDP1 (carnosine dipeptidase 1): acts upstream of or within, IDA PMID:24891507

Genes annotated directly: involved in, IEA (15):
- APP (amyloid beta precursor protein)
- BAK1 (BCL2 antagonist/killer 1)
- BANK1 (B cell scaffold protein with ankyrin repeats 1)
- CDK5RAP1 (CDK5RAP1 mitochondrial tRNA methylthiotransferase)
- CUL4A (cullin 4A)
- DNAJC1 (DnaJ heat shock protein family (Hsp40) member C1)
- EIF2AK4 (eukaryotic translation initiation factor 2 alpha kinase 4)
- LRP1 (LDL receptor related protein 1)
- PINK1 (PTEN induced kinase 1)
- PLXNB2 (plexin B2)
- PML (PML nuclear body scaffold)
- PPP1R15A (protein phosphatase 1 regulatory subunit 15A)
- PPP1R15B (protein phosphatase 1 regulatory subunit 15B)
- TARBP2 (TARBP2 subunit of RISC loading complex)
- TRIB1 (tribbles pseudokinase 1)
